Phenotype: Decreased fetal movement
Species: Homo sapiens
Database: Human Phenotype Ontology gene annotations
Description: An abnormal reduction in quantity or strength of fetal movements.
Identifier: HP:0001558
Synonyms: Decreased fetal activity; Decreased fetal movements; Decreased foetal activity; Decreased foetal movement; Decreased foetal movements; Decreased movement in utero
Parent terms: is a Prenatal movement abnormality
Child terms with annotated genes: Fetal akinesia sequence (34)

Genes with this phenotype in their diseases (241):
- AARS1: Non-specific early-onset epileptic encephalopathy (ORPHA:442835, occasional)
- ACTA1: Intermediate nemaline myopathy (ORPHA:171433, frequent); Severe congenital nemaline myopathy (ORPHA:171430, frequent); congenital myopathy 2c, severe infantile, autosomal dominant (OMIM:620278, 5/7); 3 more
- ACTL6B: Non-specific early-onset epileptic encephalopathy (ORPHA:442835, occasional)
- ADCY6: lethal congenital contracture syndrome 8 (OMIM:616287, 2/2)
- ADGRG6: lethal congenital contracture syndrome 9 (OMIM:616503, 2/4)
- ALG14: myopathy, epilepsy, and progressive cerebral atrophy (OMIM:619036, 5/5)
- ALG8: ALG8-congenital disorder of glycosylation (OMIM:608104, 2/3)
- ALG9: ALG9-CDG (ORPHA:79328, occasional); ALG9-congenital disorder of glycosylation (OMIM:608776, 1/4)
- ANKRD11: KBG syndrome (OMIM:148050, 3/42)
- AP3B2: Non-specific early-onset epileptic encephalopathy (ORPHA:442835, occasional)
- ASCC1: spinal muscular atrophy with congenital bone fractures 2 (OMIM:616867, 2/2)
- ASCL1: Haddad syndrome (ORPHA:99803, occasional)
- ASNS: congenital microcephaly - severe encephalopathy - progressive cerebral atrophy syndrome (OMIM:615574, 2/3)
- ATP1A2 (ATPase Na+/K+ transporting subunit alpha 2): Non-specific early-onset epileptic encephalopathy (ORPHA:442835, occasional)
- ATP1A3: Non-specific early-onset epileptic encephalopathy (ORPHA:442835, occasional)
- ATP6V1A: Non-specific early-onset epileptic encephalopathy (ORPHA:442835, occasional)
- B3GLCT: Peters plus syndrome (ORPHA:709, frequent)
- BICD2: BICD2-related autosomal dominant childhood-onset proximal spinal muscular atrophy (ORPHA:363454, occasional); spinal muscular atrophy, lower extremity-predominant, 2b, prenatal onset, autosomal dominant (OMIM:618291, 1/2)
- BIN1: myopathy, centronuclear, 2 (OMIM:255200, 3/5); Autosomal dominant centronuclear myopathy (ORPHA:169189, frequent)
- CACNA1A: Non-specific early-onset epileptic encephalopathy (ORPHA:442835, occasional)
- CACNA1B: Non-specific early-onset epileptic encephalopathy (ORPHA:442835, occasional)
- CACNA2D1: Non-specific early-onset epileptic encephalopathy (ORPHA:442835, occasional)
- CAMKMT: 2p21 microdeletion syndrome (ORPHA:163693, occasional)
- CCDC174: severe hypotonia-psychomotor developmental delay-strabismus-cardiac septal defect syndrome (OMIM:616816)
- CCDC47: trichohepatoneurodevelopmental syndrome (OMIM:618268, 2/2)
- CDC42BPB: Chilton-Okur-Chung neurodevelopmental syndrome (OMIM:619841, 1/14)
- CDK19: Non-specific early-onset epileptic encephalopathy (ORPHA:442835, occasional)
- CELF2: Non-specific early-onset epileptic encephalopathy (ORPHA:442835, occasional)
- CHRND: congenital myasthenic syndrome 3B (OMIM:616322, occasional)
- CHRNE: congenital myasthenic syndrome 4C (OMIM:608931)
- CHRNG (cholinergic receptor nicotinic gamma subunit): autosomal recessive multiple pterygium syndrome (OMIM:265000, 3/3)
- CHUK (component of inhibitor of nuclear factor kappa B kinase complex): cocoon syndrome (OMIM:613630, 2/2)
- CLPB (ClpB family mitochondrial disaggregase): 3-methylglutaconic aciduria, type VIIB (OMIM:616271, 1/5)
- CLTC: Non-specific early-onset epileptic encephalopathy (ORPHA:442835, occasional)
- CNKSR2: Non-specific early-onset epileptic encephalopathy (ORPHA:442835, occasional)
- CNTN1: Compton-North congenital myopathy (OMIM:612540, 4/4)
- CNTNAP1: congenital hypomyelinating neuropathy 3 (OMIM:618186, 1/3); lethal congenital contracture syndrome 7 (OMIM:616286)
- COL12A1: Ullrich congenital muscular dystrophy (ORPHA:75840, frequent)
- COL1A1: Arthrochalasia Ehlers-Danlos syndrome (ORPHA:1899, occasional)
- COL1A2: Arthrochalasia Ehlers-Danlos syndrome (ORPHA:1899, occasional)
- COL25A1: Neurogenic arthrogryposis multiplex congenita (ORPHA:1143, occasional)
- COL6A1: Ullrich congenital muscular dystrophy (ORPHA:75840, frequent); Bethlem myopathy 1A (OMIM:158810, 1/1)
- COL6A2: Ullrich congenital muscular dystrophy (ORPHA:75840, frequent); Ullrich congenital muscular dystrophy 1B (OMIM:620727, 1/7)
- COL6A3: Ullrich congenital muscular dystrophy (ORPHA:75840, frequent)
- COX15: cardioencephalomyopathy, fatal infantile, due to cytochrome c oxidase deficiency 2 (OMIM:615119)
- CPLX1: Wolf-Hirschhorn syndrome (ORPHA:280, very frequent); Wolf-Hirschhorn syndrome (OMIM:194190)
- CPSF3: neurodevelopmental disorder with microcephaly, hypotonia, nystagmus, and seizures (OMIM:619876, 2/8)
- CRELD1: Jeffries-Lakhani neurodevelopmental syndrome (OMIM:620771, 1/18)
- CRPPA: muscular dystrophy-dystroglycanopathy (congenital with brain and eye anomalies), type A, 7 (OMIM:614643)
- CTBP1: Wolf-Hirschhorn syndrome (ORPHA:280, very frequent); Wolf-Hirschhorn syndrome (OMIM:194190)
- CYFIP2: Non-specific early-onset epileptic encephalopathy (ORPHA:442835, occasional)
- DALRD3: Non-specific early-onset epileptic encephalopathy (ORPHA:442835, occasional)
- DEPDC5: Non-specific early-onset epileptic encephalopathy (ORPHA:442835, occasional)
- DHCR7: Smith-Lemli-Opitz syndrome (OMIM:270400)
- DHDDS: Non-specific early-onset epileptic encephalopathy (ORPHA:442835, occasional); (OMIM:621567, 1/1)
- DMPK: myotonic dystrophy type 1 (OMIM:160900); Congenital-onset Steinert myotonic dystrophy (ORPHA:589821, occasional)
- DNA2: DNA2-related mitochondrial DNA deletion syndrome (ORPHA:352470, frequent)
- DNM1: Non-specific early-onset epileptic encephalopathy (ORPHA:442835, occasional)
- DNM1L: encephalopathy, lethal, due to defective mitochondrial peroxisomal fission 1 (OMIM:614388, 1/1)
- DNM2: fetal akinesia-cerebral and retinal hemorrhage syndrome (OMIM:615368, 3/3); Autosomal dominant centronuclear myopathy (ORPHA:169189, frequent)
- DOCK6: Adams-Oliver syndrome 2 (OMIM:614219, 1/2)
- DOK7: congenital myasthenic syndrome 10 (OMIM:254300, occasional)
- DPAGT1: DPAGT1-CDG (ORPHA:86309, very rare)
- DPH5: neurodevelopmental disorder with short stature, prominent forehead, and feeding difficulties (OMIM:620070, 2/5)
- DPYSL5: Ritscher-Schinzel syndrome 4 (OMIM:619435, 2/8)
- DST (dystonin): lethal congenital contracture syndrome 12 (OMIM:621511, 1/3); congenital myopathy 29 (OMIM:621510, 3/16)
- EBF3: hypotonia, ataxia, and delayed development syndrome (OMIM:617330, 2/3)
- EEF1A2: Non-specific early-onset epileptic encephalopathy (ORPHA:442835, occasional)
- EPG5: neurodevelopmental disorder with parkinsonism or other movement abnormalities (OMIM:621506, 4/4)
- ERBB3: lethal congenital contracture syndrome 2 (OMIM:607598)
- ERCC5: cerebrooculofacioskeletal syndrome 3 (OMIM:616570, 5/5)
- ERGIC1: Neurogenic arthrogryposis multiplex congenita (ORPHA:1143, occasional)
- EXOSC9: pontocerebellar hypoplasia, type 1D (OMIM:618065, 1/3)
- FBXO28: Non-specific early-onset epileptic encephalopathy (ORPHA:442835, occasional); developmental and epileptic encephalopathy 100 (OMIM:619777, 1/1)
- FGF12: Non-specific early-onset epileptic encephalopathy (ORPHA:442835, occasional)
- FGFR3: thanatophoric dysplasia type 2 (OMIM:187601); thanatophoric dysplasia type 1 (OMIM:187600)
- FGFRL1: Wolf-Hirschhorn syndrome (OMIM:194190)
- FILIP1: neuromuscular disorder, congenital, with dysmorphic facies (OMIM:620775, 1/4)
- FKBP14: Ehlers-Danlos syndrome, kyphoscoliotic type, 2 (OMIM:614557, 1/1)
- FOXG1: Non-specific early-onset epileptic encephalopathy (ORPHA:442835, occasional)
- FXR1: myopathy, congenital proximal, with minicore lesions (OMIM:618823)
- FZR1: Non-specific early-onset epileptic encephalopathy (ORPHA:442835, occasional)
- GABBR2: Non-specific early-onset epileptic encephalopathy (ORPHA:442835, occasional)
- GABRA2 (gamma-aminobutyric acid type A receptor subunit alpha2): Non-specific early-onset epileptic encephalopathy (ORPHA:442835, occasional)
- GABRA5: Non-specific early-onset epileptic encephalopathy (ORPHA:442835, occasional)
- GABRB2: Non-specific early-onset epileptic encephalopathy (ORPHA:442835, occasional)
- GABRG2: Non-specific early-onset epileptic encephalopathy (ORPHA:442835, occasional)
- GBA1: Gaucher disease perinatal lethal (OMIM:608013, 1/1); Fetal Gaucher disease (ORPHA:85212, very frequent)
- GBE1: glycogen storage disease due to glycogen branching enzyme deficiency (OMIM:232500, 2/2)
- GFPT1: congenital myasthenic syndrome 4C (OMIM:608931)
- GGPS1 (geranylgeranyl diphosphate synthase 1): muscular dystrophy, congenital hearing loss, and ovarian insufficiency syndrome (OMIM:619518)
- GLDN (gliomedin): lethal congenital contracture syndrome 11 (OMIM:617194, 6/6)
- GMPPB: muscular dystrophy-dystroglycanopathy (congenital with brain and eye anomalies), type A14 (OMIM:615350, 3/8); muscular dystrophy-dystroglycanopathy type B14 (OMIM:615351, 3/4)
- GNB2 (G protein subunit beta 2): neurodevelopmental disorder with hypotonia and dysmorphic facies (OMIM:619503, 2/12)
- GOSR2 (golgi SNAP receptor complex member 2): muscular dystrophy, congenital, with or without seizures (OMIM:620166, 1/1)
- GPKOW: Lethal intrauterine growth restriction-cortical malformation-congenital contractures syndrome (ORPHA:2570, very frequent)
- GRIN2D (glutamate ionotropic receptor NMDA type subunit 2D): Non-specific early-onset epileptic encephalopathy (ORPHA:442835, occasional); developmental and epileptic encephalopathy, 46 (OMIM:617162, 1/2)
- H19: Silver-Russell syndrome due to 11p15 microduplication (ORPHA:231144, occasional)
- H4C3: Tessadori-van Haaften neurodevelopmental syndrome 1 (OMIM:619758, 1/3)
- HACD1: Congenital fiber-type disproportion myopathy (ORPHA:2020, occasional)
- HCN1: Non-specific early-onset epileptic encephalopathy (ORPHA:442835, occasional)
- HERC2: Prader-Willi syndrome (OMIM:176270, 146/244)
- HIVEP2: intellectual developmental disorder, autosomal dominant 43 (OMIM:616977, 2/5)
- IGF2: Silver-Russell syndrome due to 11p15 microduplication (ORPHA:231144, occasional)
- IGHMBP2: autosomal recessive distal spinal muscular atrophy 1 (OMIM:604320)
- IL2RB: immunodeficiency 63 with lymphoproliferation and autoimmunity (OMIM:618495, very rare)
- ITGA7: Congenital fiber-type disproportion myopathy (ORPHA:2020, occasional)
- JKAMP: neurodevelopmental disorder with seizures and impaired intellectual and language development (OMIM:621533, 1/1)
- KCNA2: Non-specific early-onset epileptic encephalopathy (ORPHA:442835, occasional)
- KCNB1: Non-specific early-onset epileptic encephalopathy (ORPHA:442835, occasional)
- KCNC2: Non-specific early-onset epileptic encephalopathy (ORPHA:442835, occasional)
- KCNH5: Non-specific early-onset epileptic encephalopathy (ORPHA:442835, occasional)
- KDM6B (lysine demethylase 6B): neurodevelopmental disorder with coarse facies and mild distal skeletal abnormalities (OMIM:618505, 1/1)
- KLHL40: Severe congenital nemaline myopathy (ORPHA:171430, frequent); nemaline myopathy 8 (OMIM:615348)
- KLHL41: Intermediate nemaline myopathy (ORPHA:171433, frequent); Severe congenital nemaline myopathy (ORPHA:171430, frequent)
- LETM1: Wolf-Hirschhorn syndrome (ORPHA:280, very frequent); Wolf-Hirschhorn syndrome (OMIM:194190)
- LGI4: arthrogryposis multiplex congenita 1, neurogenic, with myelin defect (OMIM:617468, 9/9)
- LMNA: Congenital muscular dystrophy due to LMNA mutation (ORPHA:157973, occasional); congenital muscular dystrophy due to LMNA mutation (OMIM:613205, 3/15); restrictive dermopathy 2 (OMIM:619793, 1/2); 1 more
- LMOD3: Severe congenital nemaline myopathy (ORPHA:171430, frequent); nemaline myopathy 10 (OMIM:616165, 9/21)
- MAGEL2: Prader-Willi syndrome due to maternal uniparental disomy of chromosome 15 (ORPHA:98754, occasional); Prader-Willi syndrome (OMIM:176270, 146/244); Prader-Willi syndrome due to paternal deletion of 15q11q13 type 2 (ORPHA:177904, occasional); 4 more
- MAP3K20: Congenital fiber-type disproportion myopathy (ORPHA:2020, occasional)
- MAP3K7: cardiospondylocarpofacial syndrome (OMIM:157800, 1/1)
- MDGA2: Non-specific early-onset epileptic encephalopathy (ORPHA:442835, occasional)
- MEGF10: MEGF10-related myopathy (OMIM:614399, 5/9)
- MKRN3: Prader-Willi syndrome (OMIM:176270, 146/244)
- MKRN3-AS1: Prader-Willi syndrome (OMIM:176270, 146/244)
- MPZ (myelin protein zero): neuropathy, congenital hypomyelinating, 2 (OMIM:618184)
- MTM1: X-linked centronuclear myopathy (ORPHA:596, frequent); X-linked myotubular myopathy (OMIM:310400, 21/36)
- MTMR14: Autosomal dominant centronuclear myopathy (ORPHA:169189, frequent)
- MUSK: congenital myasthenic syndrome 4C (OMIM:608931); fetal akinesia deformation sequence 1 (OMIM:208150, 6/7)
- MYCN: Feingold syndrome type 1 (OMIM:164280)
- MYF6: Autosomal dominant centronuclear myopathy (ORPHA:169189, frequent)
- MYH3: Freeman-Sheldon syndrome (OMIM:193700, 9/17)
- MYL1: congenital myopathy with reduced type 2 muscle fibers (OMIM:618414, 1/2)
- MYL2: Congenital fiber-type disproportion myopathy (ORPHA:2020, occasional)
- MYMK: Carey-Fineman-Ziter syndrome 1 (OMIM:254940)
- MYO9A: myasthenic syndrome, congenital, 24, presynaptic (OMIM:618198)
- MYT1L: MYT1L-related developmental delay-intellectual disability-obesity syndrome (ORPHA:647799, occasional)
- NAA10: Ogden syndrome (OMIM:300855, 1/8)
- NAA20: intellectual developmental disorder, autosomal recessive 73 (OMIM:619717, 2/5)
- NDN: Prader-Willi syndrome due to maternal uniparental disomy of chromosome 15 (ORPHA:98754, occasional); Prader-Willi syndrome due to paternal deletion of 15q11q13 type 2 (ORPHA:177904, occasional); Prader-Willi syndrome due to paternal deletion of 15q11q13 type 1 (ORPHA:177901, occasional); 1 more
- NEB: Intermediate nemaline myopathy (ORPHA:171433, frequent); Severe congenital nemaline myopathy (ORPHA:171430, frequent); nemaline myopathy 2 (OMIM:256030); 1 more
- NECAP1: Non-specific early-onset epileptic encephalopathy (ORPHA:442835, occasional); developmental and epileptic encephalopathy, 21 (OMIM:615833, 4/4)
- NELFA: Wolf-Hirschhorn syndrome (ORPHA:280, very frequent)
- NEXN: autosomal recessive dilated cardiomyopathy 2M (OMIM:621261, 1/1)
- NFASC: neurodevelopmental disorder with central and peripheral motor dysfunction (OMIM:618356, very rare)
- NOTCH3: autosomal recessive cerebral arteriopathy with subcortical infarcts and leukoencephalopathy 1 (OMIM:621295, 1/1)
- NPAP1: Prader-Willi syndrome (OMIM:176270, 146/244)
- NSD1: Sotos syndrome (OMIM:117550, 1/1)
- NSD2: Wolf-Hirschhorn syndrome (ORPHA:280, very frequent); Wolf-Hirschhorn syndrome (OMIM:194190)
- NTRK2: Non-specific early-onset epileptic encephalopathy (ORPHA:442835, occasional)
- NUP188: sandestig-stefanova syndrome (OMIM:618804)
- NUP88 (nucleoporin 88): fetal akinesia deformation sequence 4 (OMIM:618393, 5/5)
- NUS1: Non-specific early-onset epileptic encephalopathy (ORPHA:442835, occasional)
- OCA2: Prader-Willi syndrome due to maternal uniparental disomy of chromosome 15 (ORPHA:98754, occasional); Prader-Willi syndrome due to paternal deletion of 15q11q13 type 2 (ORPHA:177904, occasional); Prader-Willi syndrome due to paternal deletion of 15q11q13 type 1 (ORPHA:177901, occasional)
- ODC1: neurodevelopmental disorder with alopecia and brain abnormalities (OMIM:619075, 2/5)
- PACS2: Non-specific early-onset epileptic encephalopathy (ORPHA:442835, occasional)
- PARS2: Non-specific early-onset epileptic encephalopathy (ORPHA:442835, occasional)
- PAX7: myopathy, congenital, progressive, with scoliosis (OMIM:618578, 1/5)
- PEX19: peroxisome biogenesis disorder 12A (Zellweger) (OMIM:614886, 1/1)
- PEX3: peroxisome biogenesis disorder 10A (Zellweger) (OMIM:614882)
- PGAP2: hyperphosphatasia with impaired intellectual development syndrome 3 (OMIM:614207, 1/3)
- PHGDH: Neu-Laxova syndrome 1 (OMIM:256520)
- PHOX2B: Haddad syndrome (ORPHA:99803, occasional)
- PIGG: Wolf-Hirschhorn syndrome (ORPHA:280, very frequent)
- PLOD1: Ehlers-Danlos syndrome, kyphoscoliotic type 1 (OMIM:225400)
- POLR2A: neurodevelopmental disorder with hypotonia and variable intellectual and behavioral abnormalities (OMIM:618603, 3/15)
- PPM1B: 2p21 microdeletion syndrome (ORPHA:163693, occasional)
- PPP3CA: Non-specific early-onset epileptic encephalopathy (ORPHA:442835, occasional)
- PREPL: Hypotonia-cystinuria syndrome (ORPHA:163690, very frequent); 2p21 microdeletion syndrome (ORPHA:163693, occasional)
- PRUNE1: neurodevelopmental disorder with microcephaly, hypotonia, and variable brain anomalies (OMIM:617481)
- PSAT1: Neu-Laxova syndrome 2 (OMIM:616038, 7/7)
- PTRH2: Infantile multisystem neurologic-endocrine-pancreatic disease (ORPHA:456312, occasional); neurologic, endocrine, and pancreatic disease, multisystem, infantile-onset 1 (OMIM:616263, 1/2)
- PWAR1: Prader-Willi syndrome (OMIM:176270, 146/244)
- PWRN1: Prader-Willi syndrome (OMIM:176270, 146/244)
- RAI1: Smith-Magenis syndrome (ORPHA:819, frequent)
- RAPSN (receptor associated protein of the synapse): congenital myasthenic syndrome 11 (OMIM:616326, 2/4); fetal akinesia deformation sequence 2 (OMIM:618388, 2/2)
- RET: Haddad syndrome (ORPHA:99803, occasional)
- RIPK4: Bartsocas-Papas syndrome 1 (OMIM:263650, 1/1)
- RNU5B-1: neurodevelopmental disorder with seizures and joint laxity (OMIM:621302, 1/1)
- RNU6ATAC: Mendez-Johnson immunoneurologic syndrome (OMIM:621585, 1/1)
- RYR1: congenital multicore myopathy with external ophthalmoplegia (OMIM:255320, 11/17); King Denborough syndrome (OMIM:619542, 1/1); Autosomal dominant centronuclear myopathy (ORPHA:169189, frequent); 1 more
- SCN1A: Non-specific early-onset epileptic encephalopathy (ORPHA:442835, occasional)
- SCN3A: Non-specific early-onset epileptic encephalopathy (ORPHA:442835, occasional)
- SCN4A: congenital myopathy 22A, classic (OMIM:620351, 4/6); congenital myopathy 22B (OMIM:620369, 7/10)
- SCN8A: Non-specific early-onset epileptic encephalopathy (ORPHA:442835, occasional)
- SCYL2: arthrogryposis multiplex congenita 4, neurogenic, with agenesis of the corpus callosum (OMIM:618766, 6/6); Neurogenic arthrogryposis multiplex congenita (ORPHA:1143, occasional)
- SELENON: Congenital fiber-type disproportion myopathy (ORPHA:2020, occasional)
- SHQ1: neurodevelopmental disorder with dystonia and seizures (OMIM:619922, 1/1)
- SLC13A5: Non-specific early-onset epileptic encephalopathy (ORPHA:442835, occasional)
- SLC16A2: Allan-Herndon-Dudley syndrome (ORPHA:59, occasional)
- SLC1A2 (solute carrier family 1 member 2): Non-specific early-onset epileptic encephalopathy (ORPHA:442835, occasional)
- SLC25A19: Amish lethal microcephaly (ORPHA:99742, occasional)
- SLC25A26: combined oxidative phosphorylation deficiency 28 (OMIM:616794)
- SLC38A3: Non-specific early-onset epileptic encephalopathy (ORPHA:442835, occasional)
- SLC3A1: Hypotonia-cystinuria syndrome (ORPHA:163690, very frequent); 2p21 microdeletion syndrome (ORPHA:163693, occasional)
- SMN1: spinal muscular atrophy, type 1 (OMIM:253300, 22/66)
- SNAP25: congenital myasthenic syndrome 18 (OMIM:616330, 1/1)
- SNAPIN: neurodevelopmental disorder with structural brain abnormalities and craniofacial abnormalities (OMIM:621393, 2/2)
- SNHG14 (small nucleolar RNA host gene 14): Prader-Willi syndrome (OMIM:176270, 146/244)
- SNORD115-1: Prader-Willi syndrome (OMIM:176270, 146/244)
- SNORD116-1: Prader-Willi syndrome (OMIM:176270, 146/244)
- SNRPN: Prader-Willi syndrome due to maternal uniparental disomy of chromosome 15 (ORPHA:98754, occasional); Prader-Willi syndrome due to paternal deletion of 15q11q13 type 2 (ORPHA:177904, occasional); Prader-Willi syndrome due to paternal deletion of 15q11q13 type 1 (ORPHA:177901, occasional); 1 more
- SNUPN: muscular dystrophy, limb-girdle, autosomal recessive 29 (OMIM:620793, 1/1)
- SOX10: PCWH syndrome (OMIM:609136, 1/3)
- SRSF1: neurodevelopmental disorder with dysmorphic facies and behavioral abnormalities (OMIM:620489, 1/1)
- SYNE1: Autosomal recessive myogenic arthrogryposis multiplex congenita (ORPHA:319332, very frequent); Autosomal recessive ataxia, Beauce type (ORPHA:88644, occasional); arthrogryposis multiplex congenita 3, myogenic type (OMIM:618484, 3/3)
- SYNGAP1: Non-specific early-onset epileptic encephalopathy (ORPHA:442835, occasional)
- SYNJ1 (synaptojanin 1): Non-specific early-onset epileptic encephalopathy (ORPHA:442835, occasional)
- SYT2 (synaptotagmin 2): myasthenic syndrome, congenital, 7B, presynaptic, autosomal recessive (OMIM:619461, 3/7)
- SZT2 (SZT2 subunit of KICSTOR complex): Non-specific early-onset epileptic encephalopathy (ORPHA:442835, occasional)
- TBCK: hypotonia, infantile, with psychomotor retardation and characteristic facies 3 (OMIM:616900, 1/6)
- THOC2: arthrogryposis multiplex congenita-7, X-linked (OMIM:301127, 1/1)
- TM2D3: neurocardiorenal malformation syndrome (OMIM:621379, 1/1)
- TMCO1 (transmembrane and coiled-coil domains 1): craniofacial dysmorphism, skeletal anomalies, and impaired intellectual development 1 (OMIM:213980, 4/11)
- TNNC2: congenital myopathy 15 (OMIM:620161, 1/4)
- TOR1A: arthrogryposis multiplex congenita 5 (OMIM:618947, 2/2)
- TPM2: Congenital fiber-type disproportion myopathy (ORPHA:2020, occasional)
- TPM3: Intermediate nemaline myopathy (ORPHA:171433, frequent); Congenital fiber-type disproportion myopathy (ORPHA:2020, occasional); congenital myopathy 4A, autosomal dominant (OMIM:255310)
- TRAIP: Seckel syndrome 9 (OMIM:616777)
- TRAK1: Non-specific early-onset epileptic encephalopathy (ORPHA:442835, occasional)
- TRIP4: spinal muscular atrophy with congenital bone fractures 1 (OMIM:616866, 4/4)
- TRPV4: autosomal dominant distal hereditary motor neuronopathy 8 (OMIM:600175); metatropic dysplasia (OMIM:156530, occasional)
- TSFM: fatal mitochondrial disease due to combined oxidative phosphorylation defect type 3 (OMIM:610505, 1/2)
- UBA1: infantile-onset X-linked spinal muscular atrophy (OMIM:301830)
- UBA5 (ubiquitin like modifier activating enzyme 5): Non-specific early-onset epileptic encephalopathy (ORPHA:442835, occasional)
- UFSP2: Non-specific early-onset epileptic encephalopathy (ORPHA:442835, occasional)
- UNC13A: neurodevelopmental disorder with hypotonia, epilepsy, and absent speech (OMIM:621455, 1/1)
- UNC45B: myofibrillar myopathy 11 (OMIM:619178, 1/1)
- USP7: Hao-Fountain syndrome due to 16p13.2 microdeletion (ORPHA:500055, occasional)
- VAMP1 (vesicle associated membrane protein 1): myasthenic syndrome, congenital, 25, presynaptic (OMIM:618323)
- VIPAS39: Arthrogryposis-renal dysfunction-cholestasis syndrome (ORPHA:2697, occasional)
- VPS13B: Cohen syndrome (ORPHA:193, frequent)
- VPS33B: Arthrogryposis-renal dysfunction-cholestasis syndrome (ORPHA:2697, occasional)
- WDR62: microcephaly 2, primary, autosomal recessive, with or without cortical malformations (OMIM:604317)
- WHCR: Wolf-Hirschhorn syndrome (OMIM:194190)
- WWOX: developmental and epileptic encephalopathy, 28 (OMIM:616211, 3/20)
- YWHAG: Non-specific early-onset epileptic encephalopathy (ORPHA:442835, occasional)
- ZBTB42: lethal congenital contracture syndrome 6 (OMIM:616248, 3/3)
- ZC4H2: Wieacker-Wolff syndrome (OMIM:314580)
- ZMPSTE24: Restrictive dermopathy (ORPHA:1662, very frequent); restrictive dermopathy 1 (OMIM:275210, 8/8)

Genes in whose patients this phenotype was looked for and not seen (1):
- HACD1 : congenital myopathy 11 (OMIM:619967, 0/8)

Further genes annotated to more specific terms (11):
KIF21A SLC18A3 KBTBD13 MYPN PIGS GLE1 NEK9 CHRNA1 MYOD1 KIF5C TUBA1A
